Organism: Gallus gallus
Source: miEAA, miRBase Seed family mature

microRNAs (1):
gga-miR-1602

microRNA set: GGGCUCU
